# CDK8-CCNC

Organism: Homo sapiens
Source: PTMsigDB
Category: kinase substrate sites from in vitro kinase-to-phosphosite screens

Substrates and sites (12):
- TPI1 (triosephosphate isomerase 1): S204; T205
- PAICS (phosphoribosylaminoimidazole carboxylase and phosphoribosylaminoimidazolesuccinocarboxamide synthase): S27
- PLIN3 (perilipin 3): S163
- HSPD1 (heat shock protein family D (Hsp60) member 1): S70
- USP47 (ubiquitin specific peptidase 47): S822
- UBAP2L (ubiquitin associated protein 2 like): S247
- GATAD2A (GATA zinc finger domain containing 2A): S114
- EIF3J (eukaryotic translation initiation factor 3 subunit J): S20
- UBA1 (ubiquitin like modifier activating enzyme 1): S780
- PTMA (prothymosin alpha): T13
- PTGES3 (prostaglandin E synthase 3): S118
- RPL12 (ribosomal protein L12): S165
